Pathway: p-aminobenzoate biosynthesis
Species: Saccharomyces cerevisiae
Database: YeastCyc, ConsensusPathDB

Genes (2):
ABZ1, ABZ2
